Organism: Homo sapiens
Source: Gene Ontology annotations
Aspect: biological process
Evidence codes: IDA direct assay; IEA electronic annotation; NAS non-traceable author statement

Genes annotated directly (3):
- FGF1: involved in, IDA (happens during response to wounding; occurs in endothelial cell of umbilical vein) PMID:16756958; IEA
- FGF2: acts upstream of, NAS PMID:24463821 | involved in, IDA (happens during response to wounding; occurs in endothelial cell of umbilical vein) PMID:16756958; IEA
- FGF4: involved in, IDA (happens during response to wounding; occurs in endothelial cell of umbilical vein) PMID:16756958

Further genes annotated to more specific terms (6):
- FGF18
- MIR16-1 (microRNA 16-1)
- FGF16
- CXCL13 (C-X-C motif chemokine ligand 13)
- MIR424 (microRNA 424)
- MIR149 (microRNA 149)

GO term: regulation of endothelial cell chemotaxis to fibroblast growth factor
Any process that modulates the frequency, rate or extent of endothelial cell chemotaxis to fibroblast growth factor.
Identifier: GO:2000544
Parent terms: is a regulation of cell chemotaxis to fibroblast growth factor; is a regulation of endothelial cell chemotaxis
Regulates: regulates endothelial cell chemotaxis to fibroblast growth factor
Child terms with annotated genes: negative regulation of endothelial cell chemotaxis to fibroblast growth factor (4); positive regulation of endothelial cell chemotaxis to fibroblast growth factor (3)
